Organism: Homo sapiens
Source: DISEASES (Jensen lab), knowledge channel; confidence from 1 to 5

Genes annotated directly (1):
- NR0B1 (nuclear receptor subfamily 0 group B member 1): confidence 5, MedlinePlus

Term: adrenal cortical hypofunction
Identifier: DOID:10493
Synonyms: adrenal cortical insufficiency; adrenocortical Insufficiency; corticoadrenal insufficiency
Parent terms: is a adrenal cortex disease; is a Adrenal Insufficiency
Child terms with annotated genes: X-linked adrenal hypoplasia congenita (1)
